Organism: Macaca mulatta
Source: Gene Ontology annotations
Aspect: molecular function
Evidence codes: IBA biological aspect of ancestor; IEA electronic annotation

Genes annotated directly (1):
- DOLPP1: enables, IBA; IEA

GO term: dolichyldiphosphatase activity
Catalysis of the reaction: a di-trans,poly-cis-dolichyl diphosphate + H2O = a di-trans,poly-cis-dolichyl phosphate + phosphate + H+.
Identifier: GO:0047874
Parent terms: is a polyprenyl diphosphate phosphatase activity
